3'-UTR-mediated mRNA stabilization
Canis lupus familiaris, Gene Ontology annotations

An mRNA stabilization process in which one or more RNA-binding proteins associate with the 3'-untranslated region (UTR) of an mRNA.

Identifier: GO:0070935
Synonyms: 3'-untranslated region-mediated mRNA stabilization
Parent terms: is a mRNA stabilization
Aspect: biological process
Evidence codes: IBA biological aspect of ancestor; IEA electronic annotation

Genes annotated directly (5):
- BOLL (boule homolog, RNA binding protein): involved in, IBA; IEA
- ELAVL1 (ELAV like RNA binding protein 1): involved in, IBA
- ELAVL4 (ELAV like RNA binding protein 4): involved in, IBA; IEA
- DAZL (deleted in azoospermia like): involved in, IBA; IEA
- LOC480466 (ELAV-like protein 1): involved in, IBA

Genes annotated directly: involved in, IEA (5):
ADARB2, ANGEL2, MYD88, RBM47, ZFP36
